Phenotype: abnormal aorta morphology
Species: Rattus norvegicus
Database: Rat Genome Database, Mammalian Phenotype annotations
Description: any structural anomaly of the main trunk of the systemic arterial system that originates from the base of the left ventricle of the heart and extends to the abdomen at the point where it branches into the common iliac arteries
Identifier: MP:0000272
Synonyms: abnormal aortae morphology
Parent terms: is a abnormal systemic artery morphology
Child terms with annotated genes: abnormal aorta wall morphology (1); abnormal thoracic aorta morphology (1); calcified aorta (1)

Genes whose perturbation gives this phenotype (1):
- Apoe (apolipoprotein E): PMID:29166645

Further genes annotated to more specific terms (2):
Ddah1, Vkorc1
